Organism: Homo sapiens
Source: Enrichr library Rare Diseases GeneRIF ARCHS4 Predictions
Set type: genes associated with a disease
Resource: https://www.ncbi.nlm.nih.gov/gene/about-generif

Genes (200):
A1CF, AADAC, ABCG2, ABCG8, ACOX2, ACSL5, ADAMDEC1, ADGRG7, ADH1A, ADH1C, ADH6, AFM, AGXT, AKR7A3, ALDOB, ALPI, AMN, ANPEP, AOC1, APOA4, APOA5, APOBEC1, APOC1, APOC3, B3GALT5,
BAIAP2L2, BTNL3, BTNL8, C11orf86, C17orf78, C1orf115, C1R, C1S, C2, C3P1, C8A, C8B, CAPN5, CCDC68, CCL15-CCL14, CCL25, CDC42EP5, CDH17, CDHR2, CDHR5, CDX1, CDX2, CES2, CHP2, CLCA1,
CLDN15, CLRN3, CPO, CREB3L3, CUBN, CYBRD1, CYP27A1, CYP2C18, CYP2C8, CYP2C9, CYP2D6, CYP2J2, CYP4A11, CYP4F12, CYP4F2, DEFA5, DEFA6, DGAT1, DHRS11, DMBT1, DPEP1, DPP4, DPYS, ENPEP, ENTPD5,
ENTPD8, EPCAM, EPS8L3, ERICH4, F9, FABP1, FABP2, FABP6, FAM3B, FCGBP, G6PC1, GBA3, GLYCTK, GNA11, GPA33, GPT, GUCA2A, GUCA2B, GUCY2C, HEPH, HHLA2, HKDC1, HNF4A, HNF4G, IL13RA1,
ISX, ITIH1, ITIH4, ITLN2, KCNJ13, KHK, KRT20, LGALS4, LRRC66, MALL, MALRD1, MAOA, MAT1A, MBL2, MEP1A, MEP1B, MGAM, MGAT4B, MISP, MOGAT2, MS4A10, MTARC2, MTND4P20, MTTP, MUC13,
MUC17, MUC3A, MYO1A, MYO7B, NAALADL1, NAT2, NBL1, NHERF4, NR1H4, NR1I2, OAF, OAT, OLFM4, OTC, PBLD, PCK1, PCK2, PEPD, PHGR1, PLA2G2A, PLB1, PLCB3, PLG, PLS1, PPP1R14D,
PRAP1, PRR15L, PTPRH, RBP2, REG3A, REG4, RP11-400G3.5, SDCBP2, SEC16B, SELENOP, SI, SLC10A2, SLC13A1, SLC13A2, SLC15A1, SLC17A4, SLC1A1, SLC23A1, SLC28A1, SLC2A2, SLC39A5, SLC3A1, SLC46A3, SLC51B, SLC5A1,
SLC5A12, SLC5A9, SLC6A19, SLC7A9, SLCO2B1, SOWAHA, SPINK4, SULT1A2, TDP2, TM4SF20, TM6SF2, TMEM176A, TMEM253, TMEM82, TMIGD1, TSPAN8, TUBAL3, UGT2A3, UGT2B7, UNC5CL, UROC1, USH1C, VIL1, XPNPEP2, ZG16

Gene set: Neurogenic hypertension
